# Coronavirus infectious disease

Organism: Danio rerio
Source: Alliance of Genome Resources disease annotations
Evidence codes: IEA electronic annotation

A viral infectious disease that has material basis in Coronavirus.

Associated genes (14):
- myd88 (MYD88 innate immune signal transduction adaptor): implicated via orthology, IEA based on Myd88 (Mmu)
- cd209 (CD209 molecule): implicated via orthology, IEA based on CD209 (Hsa)
- hbl2 (hexose-binding lectin 2): implicated via orthology, IEA based on MBL2 (Hsa)
- zgc:174904 (zgc:174904): implicated via orthology, IEA based on CD209 (Hsa)
- ccr2 (C-C motif chemokine receptor 2): implicated via orthology, IEA based on Ccr2 (Mmu), Ccr5 (Mmu)
- serpine1 (serpin peptidase inhibitor, clade E (nexin, plasminogen activator inhibitor type 1), member 1): implicated via orthology, IEA based on Serpine1 (Mmu)
- mbl2 (mannose binding lectin 2): implicated via orthology, IEA based on MBL2 (Hsa) | marker via orthology, IEA based on Sftpd (Rno)
- ccr11.1 (chemokine (C-C motif) receptor 11.1): implicated via orthology, IEA based on Ccr1 (Mmu), Ccr2 (Mmu), Ccr5 (Mmu)
- ace (angiotensin I converting enzyme (peptidyl-dipeptidase A) 1): implicated via orthology, IEA based on ACE (Hsa)
- hbl1 (hexose-binding lectin 1): implicated via orthology, IEA based on MBL2 (Hsa)
- ppp1r14c (protein phosphatase 1, regulatory (inhibitor) subunit 14C): implicated via orthology, IEA based on Ppp1r14c (Mmu)
- hbl4 (hexose-binding lectin 4): implicated via orthology, IEA based on MBL2 (Hsa)
- egfra (epidermal growth factor receptor a (erythroblastic leukemia viral (v-erb-b) oncogene homolog, avian)): implicated via orthology, IEA based on Egfr (Mmu)
- ace2 (angiotensin converting enzyme 2): implicated via orthology, IEA based on ACE2 (Hsa)

Further genes annotated to more specific terms (184):
mhc1zba, im:7151449, ifnphi3, mhc1uba, casp3a, zgc:174259, casp9, il10, ccl38.6, itga2b, lhb, il2rb, smtlb, il2rgb, cd68, tnnt2b, zgc:174153, sele, ctsla, il1b, tgfb1b, vdrb, dpp4, bdh1, ifitm1,
irf3, c3b.1, prl2, serping1, calca, mhc2dbb, fshb, zgc:174855, crp4, il13, ctss2.1, apcs, hp, csf1a, mhc1uma, clcf1, pomca, crp6, zgc:174260, serpinf2a, hgfa, vegfaa, ifng1r, cxcl8b.3, si:dkey-239j18.2,
il17a/f3, tnnt2c, agtr1b, tnfb, mhc2dcb, tlr7, csf1b, ctslb.4, ctsd, lgals3b, ctss2.2, cfhl1, pecam1b, zgc:113828, si:ch211-186e20.7, gzm3.2, gfap, tlr8b, gh1, il2rga, stat1a, serpinf2b, crp3, rca2.2, c3b.2,
ctsl.1, anpepla, fgf2, c5ar1, csf3b, mhc2d8.45b1, f3a, mmp2, mhc2dgb, gstt1a, agtr1a, serpina1, tlr8a, nrp1b, crp7, c3a.3, fgf7, c3a.1, mhc1zfa, vegfab, pomcb, il6, il12rb1, plg, prl,
gstt1b, c3a.4, f2, cd8a, btk, tlr3, ccl27b, csf3a, rca2.1, c3a.6, tnfa, il17a/f1, cxcl8b.1, cfh, igf1, fth1a, ccl35.2, ctss1, ccl38.1, tnnt2a, ifng1, zgc:174154, mb, thbd, cfhl2,
anpepb.1, smtla, crp5, tshba, cd9a, gbgt1l1, il4, mhc1zja, thbs1b, nefla, casp3b, si:busm1-194e12.8, serpina1l, plat, nrp1a, cxcl8a, mhc1zda, lgals3a, pdgfba, neflb, vdra, serpina7, angpt2b, hgfb, anpeplb,
si:dkey-250k15.7, gbgt1l9, mhc2dga, rab31, pdgfbb, zgc:172145, thbs1a, tgfb1a, stat1b, ctssl, zgc:123107, ccl27a, gc, mhc1zea, cd9b, cd4-1, nfil3, zgc:173594, angpt2a, hbba2, si:dkey-250k15.10, f3b, si:ch73-217n20.1, nppb, anpepa,
ctslb, c1qb, c3a.2, mhc2dab, ccl35.1, pecam1a, fth1b, mhc1zca, tlr2

Identifier: DOID:0080599
Synonyms: Coronavirus infection; Coronavirus Infections
Parent terms: is a Coronaviridae Infections
Child terms with annotated genes: COVID-19 (128); Middle East respiratory syndrome (1); long COVID (1); severe acute respiratory syndrome (83)
